# EIF3H

Organism: Homo sapiens
Source: miEAA, miRTarBase mature

microRNAs (31):
- hsa-miR-1285-3p
- hsa-miR-16-5p
- hsa-miR-196a-3p
- hsa-miR-302b-5p
- hsa-miR-302d-5p
- hsa-miR-3065-5p
- hsa-miR-3120-5p
- hsa-miR-3187-5p
- hsa-miR-3609
- hsa-miR-3613-3p
- hsa-miR-3622a-5p
- hsa-miR-3664-5p
- hsa-miR-3672
- hsa-miR-4423-3p
- hsa-miR-4522
- hsa-miR-511-5p
- hsa-miR-5189-5p
- hsa-miR-520g-3p
- hsa-miR-520h
- hsa-miR-548ah-5p
- hsa-miR-5571-5p
- hsa-miR-5582-5p
- hsa-miR-612
- hsa-miR-661
- hsa-miR-6830-3p
- hsa-miR-6849-3p
- hsa-miR-6860
- hsa-miR-6864-3p
- hsa-miR-6888-3p
- hsa-miR-873-3p
- hsa-miR-939-3p
